Organism: Homo sapiens
Source: Comparative Toxicogenomics Database

Marker or mechanism genes (19):
- ACE (angiotensin I converting enzyme): PMID 15381116
- ACE2 (angiotensin converting enzyme 2): PMID 14647384, 16007097, 16166518, 16339146, 19453650
- CCL2 (C-C motif chemokine ligand 2): PMID 20484496
- CTSL (cathepsin L): PMID 16081529, 16339146, 22496216, 23678171
- IFNB1 (interferon beta 1): PMID 15200845, 26861016
- IRF3 (interferon regulatory factor 3): PMID 26861016
- MAPK1 (mitogen-activated protein kinase 1): PMID 20484496
- MAPK3 (mitogen-activated protein kinase 3): PMID 20484496
- MYD88 (MYD88 innate immune signal transduction adaptor): PMID 26861016
- PI4KB (phosphatidylinositol 4-kinase beta): PMID 22253445
- RAS: PMID 20484496
- RELA (RELA proto-oncogene, NF-kB subunit): PMID 26861016
- TBK1 (TANK binding kinase 1): PMID 26861016
- TICAM2 (TIR domain containing adaptor molecule 2): PMID 26861016
- TIRAP (TIR domain containing adaptor protein): PMID 26861016
- TMPRSS11D (transmembrane serine protease 11D): PMID 24227843
- TMPRSS2 (transmembrane serine protease 2): PMID 22496216, 24227843, 30626688
- VIM (vimentin): PMID 26801988
- ZHX2 (zinc fingers and homeoboxes 2): PMID 20484496

Therapeutic target genes (2):
- IFNA1 (interferon alpha 1): PMID 15200845
- IFNB1 (interferon beta 1): PMID 15200845, 26861016

Disease: Severe Acute Respiratory Syndrome
Identifier: MESH:D045169
